PAICS (Homo sapiens): relations recorded in MSigDB transcription factor motif sets

PAICS has its expression controlled by ARNT; FOXA1; FOXO4; MAX; MYC; REPIN1; TFAP4.